# vesicle budding from membrane

Organism: Caenorhabditis elegans
Source: Gene Ontology annotations
Aspect: biological process
Evidence codes: IBA biological aspect of ancestor

The evagination of a membrane, resulting in formation of a vesicle.

Genes annotated directly: involved in, IBA (6):
chmp-7, R12C12.5, unc-11, vps-20, vps-32.1, vps-60

Further genes annotated to more specific terms (12):
apd-3 dyn-1 npp-20 rfgp-2 sec-23 sec-24.1 sec-24.2 sec-31 tfg-1 unc-26 Y47G6A.18 Y71A12B.10

Identifier: GO:0006900
Synonyms: membrane evagination; vesicle biosynthesis; vesicle formation
Parent terms: is a vesicle organization; is a membrane organization; part of vesicle-mediated transport
Child terms with annotated genes: vesicle coat assembly (3); COPI-coated vesicle budding (1); Golgi vesicle budding (2); synaptic vesicle budding (3); COPII-coated vesicle budding (7)
